# centrosome (GO:0005813)

Organism: Caenorhabditis elegans
Source: WormEnrichr library GO Cellular Component GeneRIF
Set type: genes linked to the term through PubMed papers that mention both

Genes (79):
air-1, ajm-1, apr-1, arx-7, bmk-1, cdk-1, chc-1, che-10, cki-2, cls-1, cul-2, cyb-1, cyb-3, dhc-1, dhc-3, dnc-1, dyrb-1, eat-16, ect-2, efa-6, fzr-1, goa-1, gpa-16, grdn-1, gsp-1,
gsp-2, ima-2, imb-1, klp-15, klp-16, klp-18, klp-19, let-711, let-92, let-99, lin-23, lin-41, lis-1, mbk-2, mdf-1, moe-3, nmy-2, npp-3, oma-1, oma-2, paa-1, pam-1, par-2, par-3, par-4,
par-6, pig-1, pptr-2, ran-1, ric-8, rsa-1, rsa-2, sas-4, sas-5, sas-6, sas-7, sel-10, sep-1, spd-1, spd-2, spd-5, spdl-1, sun-1, sys-1, tac-1, tank-1, tbg-1, tlk-1, tpxl-1, txdc-9,
ubxn-2, zyg-1, zyg-11, zyg-9
